Organism: Homo sapiens
Source: Enrichr library Rummagene signatures
Set type: gene sets mined from supplementary tables of open-access papers
Resource: https://rummagene.com/

Labelled down (901):
MYH3, PAPSS2, LCA5, RSPO4, GAB4, MYBPC2, FAM184A, PAK5, FNDC3A, BRME1, ELAPOR2, ZNF608, PDZRN4, PLB1, PITPNM1, PAM, HBP1, MBNL2, PPP2R2B, GFPT1, SLC35F1, TRMT9B, TEKTIP1, TSPAN12, HID1,
ZBTB41, MYLK, PLAC8, PNPLA8, SMARCD3, SPOCD1, SPTBN4, MKX, SRCIN1, ANKRD42, DIXDC1, SLIT2, DMGDH, SEMA5A, CDC14C, KIZ, BACH2, FOXO1, RAB23, RAB27B, EVI5L, GAA, PEAK1, BEST1, FGL2,
ZFC3H1, PLCB4, CLEC7A, ARHGEF10L, LRRC66, MSR1, COLGALT2, BANK1, ALOX5, ZNF880, SAMD4A, SNX9, CEACAM7, GP1BA, CDC14A, RBMS2, PCDH12, CEP126, RNF32, ZNF623, CLDN12, RPS6KA6, SEL1L, MYBL1, EML6,
GABPB2, FKBP14, SNTB1, PDGFRB, ADAP2, MUC20, TMF1, ZCCHC24, KLHL24, DHFR, CTAGE15, SLC6A9, MST1, APBB2, EPB41L4A, ARHGEF40, HRG, SRGAP3, PSG7, ITGB2, UGT3A1, KIAA0408, NPL, AKAP3, SPNS3,
ZNF397, NUDT17, MINDY1, CTAGE1, AARS1, SLIT3, BCLAF3, CYRIA, PMEPA1, STEAP2, CCDC82, TNFRSF10B, TMEM267, DNAH6, FYN, CLEC9A, CCR2, PRKCB, YPEL2, PLAG1, BCL2, RCAN2, ERO1B, TEX19, PCDH20,
MMP16, IGIP, MFAP3L, KCTD1, SCN3A, PFN2, SLC30A4, PATL2, PCBP3, RADX, JAG2, FZD7, CRYBG1, RGS5, IFT140, ZDHHC11, BTC, TCEA1, ABCA9, TNC, SGTB, APOLD1, N4BP2, IRF6, PIERCE2,
ALPK1, SIX4, TTLL7, HMCN2, ACAD11, CTSZ, SULT1E1, TGFBR2, INKA2, SFXN3, TUBE1, MLLT11, TBC1D16, EBF4, STRC, ZNF711, ELMOD1, ZFP62, FUT1, FZD4, ZNF506, PCLO, CBLB, SMIM14, KCND1,
ARMH1, FCRL3, CD200, ITGA2, NFE2L1, SLC16A13, SLC35F5, AGBL3, SOS2, GNS, CHAC1, TCEANC2, CTAGE6, LMBRD2, SLC8A1, NEB, MGAT4A, SMYD4, SLC7A11, CFAP70, DPY19L2P2, TTLL1, KIAA1217, ATM, RBKS,
SOS1, ABCG1, F2R, AOC3, GPT2, PSAT1, KIAA1614, FAM131A, NEURL1B, GAB1, MBD5, PCK2, FAM228B, SPEF2, CLCN4, TRIM66, CASTOR1, ANK2, TNFSF15, MORN4, SYT1, GIMAP8, ALS2CL, TBCK, NPNT,
TTC21A, RDM1, EXTL2, GLB1L3, AIM2, EFEMP1, POPDC2, DRP2, C1RL, LYST, MINDY2, STEAP1B, SHISA2, UVSSA, XRN1, DNAJB9, HHAT, RSKR, SOCS7, CTNNA2, ITIH4, ADCY6, SMAD3, APLF, TLR6,
MIA2, SHROOM4, TCP11L1, KHDRBS2, ZFP14, CHODL, RNF157, NHLRC2, ASPHD2, NHLRC3, NSG2, SEC31B, SIGLEC10, GCSAM, PSG8, RFX3, TTC33, WDR5B, DNASE2, H6PD, COXFA4L2, NIPSNAP3B, MICALL2, ZNF735, KIAA0513,
ADGRE2, PABPC1L, ABCD1, GPR174, KLKB1, ABCA2, SLC27A3, MOXD1, GCC2, WDR64, PRR18, WARS1, HS3ST4, AVIL, KCNA2, SPRN, ZNF248, POU2AF3, BACE1, ZMAT1, ATP13A4, OLAH, ZFYVE16, TLN2, ENTPD5,
GATAD1, MBD6, ARID4A, PROM1, TMOD2, SCN4A, LIPH, CEACAM1, PRICKLE1, RHBDF1, NOL4L, PMAIP1, OAS3, EFHC1, AZGP1, PEX6, SLC33A1, POU6F1, CLEC2D, DDHD1, FHAD1, RCBTB2, NLRP6, DIP2C, MEI1,
SLC16A7, STOM, NUTM2E, CEACAM21, KCNMB3, SLFN5, NBEAL1, NT5E, ALDH8A1, C5, PPP1R13L, CTH, PLPP5, BBS10, HGSNAT, FAM53A, PIGZ, RAPGEF2, CD226, TXLNB, BICDL2, PLXDC2, TRPV1, ZBTB26, ZNF486,
ETFBKMT, STPG3, TP53INP1, VSIG1, STRCP1, TRIB3, LCA5L, OPLAH, PPM1M, LTB4R, NIPSNAP3A, SCYL3, HEY1, SLC23A3, GNG7, HMCN1, RSPH1, CREB3L2, TSC22D3, SV2C, IFIT1B, PKHD1L1, PHGDH, ULBP3, TMEM169,
PSG1, ATF2, CFAP54, GLRA3, ODAD2, CEACAM5, GSTO2, FRY, GLI1, TCTN1, SLC43A1, PLAC8L1, GARIN1A, DHTKD1, TPTE2, RNF170, KCTD11, CACNB2, CEP68, GRAMD1C, ZNF722, SLC44A2, ZFP90, MAP1LC3B, NUTM2B,
BRICD5, HSD17B14, ARHGAP12, MYO1A, IFT80, TMEM154, ETV1, FSIP2, TNFSF10, CCL5, ALOX5AP, PHLDB2, FMNL3, ZNF385B, CALHM3, KLHL32, SCN3B, PRRT2, VAV3, INHBC, LMLN, BEAN1, C1QTNF6, YPEL1, UBN2,
ZSCAN30, PRSS1, KCNN3, RABL2B, STC2, NBEA, TTBK2, HTR7, DMXL2, CLGN, FAM246C, KDM5B, FRK, PDE4DIP, ULBP1, ADGRE5, ZBTB34, SCAI, OAS1, PLA2G6, KCNMB4, ERICH2, PPARA, WDR17, ETV5,
THNSL2, ZNF516, FAM246A, SCIN, TSHZ2, MOCS1, CYP4V2, PPP1R3D, TEP1, BCAT1, SLC35A5, RIBC2, VWA5A, RAB33A, MST1L, TRAF1, PIK3C2A, PPP1R3E, ZDBF2, CFAP44, MYO1F, CEBPB, TLR7, ERN1, NCKAP1,
ATP8A2, SLC13A3, MYH15, ITGA7, IDH1, NUTM2F, TUG1, BMPR2, FAM114A1, TMEM116, P4HA1, JMY, ZBTB20, GDF15, RWDD2A, CD38, TMEM79, TMEM263, AIG1, ADAM28, PIP5KL1, IFRD1, LTF, ARHGEF37, SYT11,
BEND6, NFATC4, PKD2, RASAL2, SATB2, SH3BGRL2, CYP2R1, PLXDC1, ANKRD24, PPL, PSG3, ADCY5, SHC4, HSPA13, MR1, HIP1, TTC39B, WNT8B, CEP170, DLG3, TECPR2, ZNF605, COL14A1, DNHD1, APAF1,
ANKK1, YPEL4, CCR3, SLC2A10, RGS3, CPED1, FRMPD4, SLCO4C1, MAP1B, YES1, CDKL5, KCNMA1, UGT3A2, RSPH3, CCDC15, TMEM170B, NATD1, SEMA3B, PURA, ATP6V1G2, CBY1, LMBR1L, PLEKHA8, SLC13A4, PSG9,
ARHGAP5, CUBN, MYO15B, HTR2C, DENND5A, ZNF585A, CREB3L4, MDK, KCNN4, SCN2A, TRAPPC6B, BCAS1, LMNTD2, C2, ARHGAP9, CCPG1, CHD9, CREBRF, MAP2, TNFRSF10C, TLCD5, CCDC7, CPS1, FILIP1, ASIC3,
FBXO43, GNAO1, TTC28, LRP1, PRIMPOL, CDH9, L3HYPDH, TLCD3B, RGS17, PLAC1, PTPDC1, RPS6KA2, CYP2C19, EHD3, TRPM8, AASS, FADS3, CALCRL, GPR155, PIGV, COL4A3, SIGLEC11, VLDLR, CCDC146, THBS3,
CDH26, ATF3, COPZ2, MGAM, ARHGEF9, INPP5F, B3GALT9, PTCH2, PCGF2, SLC15A2, EDEM3, FAN1, DLC1, SLC67A1, GIPR, TENM4, CRELD1, ABCA5, HCN3, INHBE, CTSK, CBX7, DGCR6, SERPINI1, PROX1,
KLHDC9, PRSS2, CALCOCO1, BEX1, ANKMY2, TLCD4, GTPBP2, PTK2, RABL2A, CTBS, IFIT1, NEBL, PAQR8, SV2B, GPM6B, CFLAR, DYNC2H1, ADAMTS13, ABCA1, TRIM16L, SERPINH1, EXOC3L4, LETM2, GAS7, ZC3H6,
TNFAIP8, FCRL5, INPP4A, PLEKHG4, BEX2, SLC14A2, TMPRSS3, ACVR1C, PLEKHA8P1, NUTM2D, EML5, ZBED3, LOXL4, HIVEP2, CEACAM6, HLCS, AMT, MOSPD2, ADAM29, CYP2C9, WBP2NL, WDR31, PPP1R3F, TIGD4, NUTM2A,
FBXO2, HEY2, FREM2, IPMK, MCTP2, KLF9, OGT, KLHL6, CCDC148, FSD2, TRIM16, AMOT, HOMER2, MTMR11, NPHP3, FAM167A, TNFRSF10A, MSANTD2, ZBTB37, ABCA3, EPS8, BNIPL, GMPR, GLIS1, HVCN1,
NETO2, SYCP2, PPP1R26, VSIG10, LAMA3, FKBP10, PGM3, ESRP1, PAG1, ANKRD6, XK, SLC38A2, ARHGAP28, CLHC1, CARF, AIFM3, RHOBTB3, PRICKLE2, THEMIS2, KLHL29, KCTD16, DHFR2, FST, SLC37A1, ATP6V1E2,
SMC1B, POLN, APC2, NCAM1, HEMK1, JDP2, LRRN2, LEAP2, ENG, SLC23A1, PCMTD1, UGT8, MCTP1, FHDC1, TRIM46, MACROD2, SDC3, TMC4, SLC25A29, TBX6, ALDH2, FAM246B, ULBP2, SNED1, FNIP2,
ZNF585B, BRD3, ENPP5, TRIM50, EIF4E3, LRATD2, FRMD4A, CCDC191, NR4A1, ZDHHC11B, LHX4, FBXL13, RAB39B, OSBPL6, MST1R, PAN2, HNF4G, FBXO48, MYLIP, DBN1, CTAGE8, FRAS1, NXPH4, GPNMB, CARS1,
LEPR, SIX1, CALCA, KCNAB1, ANO5, KCTD7, F8, FAM171B, ITGA10, FGFR1, ADGRA2, ALDH6A1, CTAGE9, SLC16A14, PYROXD2, TPTE, PRPH, ARG2, CLIC5, POLI, GABRR2, FICD, ALDH1L2, MYO15A, DPY19L2P1,
WDR27, CTAGE4, ABCD2, PDE2A, SLC4A5, PPOX, BBS12, STEAP1, SESN2, SIGLEC16, NRXN1, DYRK3, RTN3, CYP2C18, CCDC39, DGCR6L, CD302, ODAD4, ZNF679, PSG6, DISP1, TSLP, RWDD2B, RRAGD, RAG1,
ITGAV, UGDH, LAMP3, ASNS, TBC1D8B, DPY19L2, DUSP22, CBS, THAP2, SCART1, FCRLA, GALNT3, CLCA4, WWC2, GLT8D2, TRANK1, CDC14B, ABAT, KIAA0319L, NUDT12, DDHD2, SH3YL1, ARMC2, SGK2, CPNE5,
CNTN1, GOLPH3L, ITPR1, NKIRAS1, ZBTB25, ZNF449, LRP2, TIFA, SPRY4, SLC14A1, RTN2, PDE8B, TNFRSF10D, DENND11, RNF144A, ADM2, AKAP6, SATB1, PSPH, RUFY4, CMKLR1, KRCC1, GAB2, NIBAN1, PRSS3P2,
MAP1LC3B2, RAB37, LRRC4C, SIPA1L2, HES7, PAIP2B, NUTM2G, ASS1, ESRRG, TMEM229A, MIB2, TCP11L2, PRSS3, TAS2R3, WIPI1, RAB26, CTTN, ETV4, SYTL1, PSG4, COL24A1, NUDT6, CBX5, DENND5B, PARP8,
USP40

Gene list: PMC9998874-41467 2023 37013 MOESM5 ESM.xlsx-down-Gene Id
Study: PMC9998874
